PMC4496176-oncotarget-06-8687-s003.xls-breast Down-Regulated-05131 Shigellosis 32
Homo sapiens, Enrichr library Rummagene signatures

Study: PMC4496176
Set type: gene sets mined from supplementary tables of open-access papers
Resource: https://rummagene.com/

Labelled down (20):
CEBPZ, EN1, ETS2, FOXD3, FOXJ1, FOXL1, FOXO1, HMX1, NFE2, NFE2L1, PEBP1, POU3F2, POU5F1, POU5F1B, RBPJ, SMAD3, STAT4, TCF12, TCF3, ZIC2
